heart (part 1 of 4)
Rattus norvegicus, TISSUES (Jensen lab), experiments channel; confidence from 1 to 5

1: A hollow muscular organ of vertebrate animals that by its rhythmic contraction acts as a force pump maintaining the circulation of the blood. 2: A structure in an invertebrate animal functionally analogous to the vertebrate heart.

Identifier: BTO:0000562
Parent terms: part of cardiovascular system
Child terms with annotated genes: heart ventricle (7103); atrium (7155); endothelial cell (2848)
Aspect: BrendaTissueOBO
Further genes annotated only to more specific terms: 905

Genes annotated directly (75):
- Fth1 (ferritin heavy chain 1): confidence 3, MIT
- Crp (C-reactive protein): confidence 2, Array | confidence 1, BodyMap
- Kctd13 (potassium channel tetramerization domain containing 13): confidence 2, Array | confidence 0, BodyMap | confidence 1, MIT
- mt-Nd6 (NADH dehydrogenase 6, mitochondrial): confidence 1, Array | confidence 3, BodyMap; MIT
- Ptgfr (prostaglandin F receptor): confidence 0, Array | confidence 2, BodyMap | confidence 1, MIT
- Sh3bgr (SH3 domain binding glutamate-rich protein): confidence 0, BodyMap | confidence 2, BodyMap; MIT
- Palm2akap2 (PALM2 and AKAP2 fusion): confidence 2, BodyMap | confidence 1, MIT | confidence 0, BodyMap; MIT
- Pomp (proteasome maturation protein): confidence 0, MIT | confidence 2, Array
- Sycp3 (synaptonemal complex protein 3): confidence 0, Array | confidence 1, BodyMap
- mt-Nd4 (NADH dehydrogenase 4, mitochondrial): confidence 3, Array; BodyMap | confidence 1, MIT
- Slc3a1 (solute carrier family 3 member 1): confidence 0, Array | confidence 1, BodyMap
- AY172581.24: confidence 4, BodyMap; MIT
- Ak6 (adenylate kinase 6): confidence 1, MIT | confidence 0, BodyMap
- Acadl (acyl-CoA dehydrogenase, long chain): confidence 3, Array; MIT | confidence 2, BodyMap
- Pgam2 (phosphoglycerate mutase 2): confidence 2, Array | confidence 3, BodyMap; MIT
- Nipsnap2 (nipsnap homolog 2): confidence 1, Array | confidence 3, BodyMap | confidence 2, MIT
- Cox6c (cytochrome c oxidase subunit 6C): confidence 1, Array | confidence 3, BodyMap; MIT
- Cntfr (ciliary neurotrophic factor receptor): confidence 0, Array | confidence 1, MIT
- Crk (CRK proto-oncogene, adaptor protein): confidence 0, Array | confidence 2, BodyMap | confidence 1, MIT
- AY172581.9: confidence 4, BodyMap | confidence 3, MIT
- Cycs-ps9 (cytochrome c, somatic, pseudogene 9): confidence 3, Array | confidence 1, MIT
- Myl7 (myosin light chain 7): confidence 3, Array; BodyMap | confidence 1, MIT
- Ccdc141 (coiled-coil domain containing 141): confidence 0, Array | confidence 2, BodyMap | confidence 1, MIT
- Crybg3 (crystallin beta-gamma domain containing 3): confidence 2, BodyMap | confidence 1, MIT | confidence 0, MIT
- Nin (ninein): confidence 0, MIT; BodyMap
- Pcdha4 (protocadherin alpha 4): confidence 0, MIT; BodyMap
- Mgll (monoglyceride lipase): confidence 0, Array | confidence 2, BodyMap | confidence 1, MIT
- Rn18s (18S ribosomal RNA): confidence 3, BodyMap | confidence 0, MIT
- Hipk3 (homeodomain interacting protein kinase 3): confidence 0, Array | confidence 2, BodyMap | confidence 1, MIT
- Kcnip2 (potassium voltage-gated channel interacting protein 2): confidence 1, MIT | confidence 0, BodyMap; MIT
- Echs1 (enoyl-CoA hydratase, short chain 1): confidence 0, MIT | confidence 2, Array
- Ndufs1 (NADH:ubiquinone oxidoreductase core subunit S1): confidence 1, Array | confidence 3, BodyMap | confidence 2, MIT
- mt-Co1 (cytochrome c oxidase I, mitochondrial): confidence 3, Array | confidence 4, BodyMap
- Pkia (cAMP-dependent protein kinase inhibitor alpha): confidence 3, Array | confidence 2, BodyMap | confidence 1, MIT
- Nup214 (nucleoporin 214): confidence 0, BodyMap | confidence 1, MIT; BodyMap
- Slc4a3 (solute carrier family 4 member 3): confidence 0, Array | confidence 2, BodyMap | confidence 1, MIT
- Lmod2 (leiomodin 2): confidence 0, MIT; BodyMap
- Rock1 (Rho-associated coiled-coil containing protein kinase 1): confidence 0, Array | confidence 2, BodyMap | confidence 1, MIT
- Hprt1 (hypoxanthine phosphoribosyltransferase 1): confidence 2, Array; BodyMap
- mt-Co2 (cytochrome c oxidase II, mitochondrial): confidence 3, Array | confidence 4, BodyMap; MIT
- Cabp1 (calcium binding protein 1): confidence 0, Array | confidence 1, MIT
- Hba-a1 (hemoglobin alpha, adult chain 1): confidence 2, Array; MIT
- Rora (RAR-related orphan receptor A): confidence 1, BodyMap | confidence 0, MIT; BodyMap
- Taf3 (TATA-box binding protein associated factor 3): confidence 2, BodyMap | confidence 3, MIT
- Aspn (asporin): confidence 0, BodyMap; MIT | confidence 1, BodyMap
- Ybx1-ps3 (Y box binding protein 1, pseudogene 3): confidence 2, Array | confidence 0, BodyMap | confidence 1, MIT
- AY172581.19: confidence 4, BodyMap
- Cox6b1 (cytochrome c oxidase subunit 6B1): confidence 3, BodyMap | confidence 2, MIT; BodyMap
- Epb41 (erythrocyte membrane protein band 4.1): confidence 0, Array | confidence 2, BodyMap | confidence 1, MIT
- Mtarc2 (mitochondrial amidoxime reducing component 2): confidence 0, MIT | confidence 1, BodyMap; MIT
- Gpx4 (glutathione peroxidase 4): confidence 3, Array | confidence 1, BodyMap | confidence 2, MIT
- Ccne1 (cyclin E1): confidence 2, Array | confidence 0, MIT
- Des (desmin): confidence 2, Array | confidence 3, BodyMap; MIT
- Hspb7 (heat shock protein family B (small) member 7): confidence 2, BodyMap | confidence 3, MIT
- Igfbp5 (insulin-like growth factor binding protein 5): confidence 0, Array | confidence 2, BodyMap | confidence 1, MIT
- Mb (myoglobin): confidence 4, BodyMap; MIT
- M0R6H0_RAT: confidence 0, Array | confidence 1, BodyMap
- Opa1 (OPA1, mitochondrial dynamin like GTPase): confidence 0, Array | confidence 2, BodyMap | confidence 1, MIT
- Alox15 (arachidonate 15-lipoxygenase): confidence 2, Array | confidence 0, BodyMap | confidence 1, MIT
- Myl4 (myosin, light chain 4): confidence 3, Array | confidence 2, BodyMap | confidence 1, MIT
- Mgp (matrix Gla protein): confidence 2, BodyMap | confidence 3, MIT
- Pik3r1 (phosphoinositide-3-kinase regulatory subunit 1): confidence 0, Array | confidence 2, BodyMap | confidence 1, MIT
- Ctnna3 (catenin alpha 3): confidence 2, BodyMap | confidence 0, MIT | confidence 1, BodyMap; MIT
- Psme1 (proteasome activator subunit 1): confidence 3, Array | confidence 1, BodyMap | confidence 2, MIT
- Fam111a (FAM111 trypsin like peptidase A): confidence 2, Array | confidence 0, MIT
- Chrm2 (cholinergic receptor, muscarinic 2): confidence 0, Array | confidence 2, BodyMap | confidence 1, MIT
- Hspb6 (heat shock protein family B (small) member 6): confidence 3, Array; MIT | confidence 2, BodyMap
- Fabp4 (fatty acid binding protein 4): confidence 2, Array | confidence 3, BodyMap; MIT
- Atp5f1d (ATP synthase F1 subunit delta): confidence 3, Array | confidence 1, BodyMap | confidence 2, MIT
- Rps27a (ribosomal protein S27a): confidence 2, BodyMap; MIT | confidence 1, MIT
- mt-Co3 (cytochrome c oxidase III, mitochondrial): confidence 4, BodyMap
- Masp1 (MBL associated serine protease 1): confidence 0, Array | confidence 1, BodyMap | confidence 2, MIT
- Zfp772 (zinc finger protein 772): confidence 0, BodyMap; MIT | confidence 1, MIT
- Mical2 (microtubule associated monooxygenase, calponin and LIM domain containing 2): confidence 1, BodyMap; MIT | confidence 0, MIT
- Ogt (O-linked N-acetylglucosamine (GlcNAc) transferase): confidence 0, Array | confidence 2, BodyMap | confidence 1, MIT

Genes annotated directly: confidence 2, BodyMap (21):
- AY172581.20
- AY172581.5
- Ogn (osteoglycin)
- AY172581.21
- M0RAE2_RAT
- Rpl38 (ribosomal protein L38)
- AY172581.1
- Aadacl2fm3 (AADACL2 family member 3)
- AY172581.17
- AY172581.11
- LOC103690821-5
- AY172581.14
- Rps20-ps12 (ribosomal protein S20, pseudogene 12)
- LOC100911498
- Trim30c (tripartite motif-containing 30C)
- LOC499823
- AY172581.8
- Hist2h4a-2
- Bmp10 (bone morphogenetic protein 10)
- M0R595_RAT
- LOC102550396

Genes annotated directly: confidence 3, BodyMap (10):
mt-Atp8, AY172581.2, AY172581.23, AY172581.10, AY172581.22, AY172581.3, mt-Atp6, AY172581.7, AY172581.18, AY172581.15

Genes annotated directly: confidence 1, BodyMap (82):
LOC103694506, Mybphl, LOC499136, Rn50_X_1141.3, Tcim, F7EUP0_RAT, Rpl35a, AY172581.12, Q6TXI4_RAT, Zfp260, F1MA00_RAT, Prcd, Q6QI84_RAT, F7F9J5_RAT, Rps19, Rbm39, D3ZNL9_RAT, Gns, Fat4, LOC499843, H1f1, LOC499219, M0RAW8_RAT, AY172581.4, Zbtb37,
Nfs1, Cfap276, Cox7a1, M0RCB1_RAT, M0R927_RAT, M0R606_RAT, LOC684762-5, AY172581.16, Hmgn1, F7FKF2_RAT, Mk1, Adipoq, Rps6, rCG_62717, Msmp, Entpd1, Hnrnpab, Ncbp2, ENSRNOP00000048585, AY172581.6, Gpr17, LOC498414, M0R6V5_RAT, Q7TPL0_RAT, Bpnt2,
Etaa1, Fam151a, Ptp4a1, LOC100361645, Ghrl, Slc25a51, LOC498759, Nr1i3, Ccdc152, F7FDC8_RAT, Phf6, AY172581.13, Lrrc10, M0R3M2_RAT, Lrrtm2, Nfe2l3, Trappc2b, Rpl24l1, Rn50_X_0746.3, Q7TP85_RAT, Hmgb1-2, H2ac20, Serinc4, Triap1, ENSRNOP00000064495,
Elmod2, Cimip2a, ENSRNOP00000053070, Ca3, Pck1, Uevld, LOC102548541

Genes annotated directly: confidence 1, BodyMap; MIT (4715):
Phlpp1 Golph3l Tnpo1 Atrn Spg21 Endod1 Zfp212 Ube2h Csnk2a2 Spast Bex3 Slc25a15 Tnfrsf1b Zfyve1 Mpv17 Tex264 Yars1 Tnks Upf1 Nol7 Tsg101 Klc4 Lrrc27 Acaa1a Gnpda2
Plk2 Hacd2 Nudt2 Arhgef10 Phf14 Susd6 Dpp3 Tnfrsf1a Ctr9 Casd1 Mapk14 LOC102555217 Rps6ka2 Gnptg Bcap29 Med24 Fbxl17 Ppp2r2d Slbp Pde8a Rps27l Irgm Nt5c2 Gigyf2 Zfp496
Echdc3 Ireb2 Raph1 Memo1 Gfus Aga Adamts10 Rnps1 Ssr2 Pigt Pir Pomgnt1 Arfgap2 Pds5a Zfp869 Pstk Arl8a Peg3 Ddhd1 Supt16h Ier3 Eny2 Nprl2 Dhps Ric8b
Zmiz1 Rps6ka3 Ppp1r12a Nr1h2 Ppie Mak16 Gsk3b Trib2 Eif3b Nudt18 Lnx1 Zfp146 Ptbp1 Fip1l1 St3gal1 Glipr1 Furin Atf6 Tbc1d13 Szrd1 Aamdc Asb12 Tmem44 Zfp422 Tnfaip8
Las1l Cnpy3 Trappc9 Satb1 Epm2a Sergef Rgs3 Ccdc47 Wdr37 Rhot2 Senp2 Usp46 Slu7 Borcs8 Anapc10 Fbxw7 Lrch3 Nup153 Mpi Rab6a Hsf2 Mrpl39 Slc37a3 Usp7 Tspyl1
Zrsr2-ps1 Brf1 Islr Atad3a Malt1 Nfkb1 Zfp608 Mcm3ap Dffa Tut7 Rbbp4 Col4a5 Pdzd8 Tsnax Jpt1 Ints14 Pals2 Dis3l Mcur1 Wdfy1 Snx6 Srek1 Exoc1 Mrpl47 Eif5b
Atp13a1 2310002L09Rikl Kat7 Tmem19 Fcf1 P2rx4 Cdkn2aip Cfap36 Fbxl20 Zgpat Pdcd11 Itgbl1 Zfp219 D3ZWF4_RAT Jkamp Nipa2 Ska2 Xpr1 Gpn1 Mgat1 Tmem100 Asnsd1 Cggbp1 Mrc2 Lin7c
Pdrg1 Ncoa1 Napepld Dnajc27 Dipk2a Dhrs7b Ostm1 Tmed9 Mrps10 Sec14l1 Vps29 Lgals8 Prorp Ap2a2 Mars1 Bsdc1 Nudt22 Gsta1 Mustn1 Prr14l Slc31a2 Klf15 Tex261 Ndufaf1 Tex10
Traf2 Pdss2 Etfbkmt Ifi35 Spopl Acbd5 Lsm5 Clic2 Ube2f Ap5m1 Ubxn6 Vars1 Tpd52l1 Josd1 Cyp20a1 Pisd Poldip3 Vcf1 Rexo2 Btbd2 Atg12 Dyrk1b Bdh2 Qrich1 Pgghg
Tra2a Mpnd Cbfa2t2 Plpp5 Uba5 Dnal4 Ncald Spcs3 Ada Ddx49 Nup88 Ei24 Slc35b4 Larp4b Slc38a1 Fbh1 Prcc Tmem176b Fam98a Usp1 Cwc15 Ik Tapbp Tln2 Cdv3
Mink1 Ankrd40 Nt5c1a Foxj2 Zbtb7a Rc3h2 P4ha2 Pde4a Adnp Ppp4r1 Bloc1s2 Cwc27 Ccdc127 Aph1a Dcxr Kdm1a Tmem106b Scyl1 Mtmr2 Stat6 Cdan1 Fam20b Plekha5 Spata24 Dera
Synj2bp Cmtm3 Med27 Gpbp1 Snrnp200 Synpo2 Rnf166 Col8a1 G3bp1 Mrps18c Usp6nl Arfip1 Psmg4 Tmbim4 Sema4d Vma12 Tmem98 Ube2e2 Kidins220 Neu3 Akap10 Zfp644 Hsd3b7 L2hgdh Wbp1l
Kdelr3 Wdr11 Jmjd6 Usp39 Ctsk Sumf1 Hrct1 Bhlhe41 Sesn1 Fuca1 Strbp Akirin2 Hnrnpul1 Tssc4 Ctsz Col4a4 Inhca Thyn1 Osbpl6 Secisbp2l Pard3 Sacm1l Rn50_1_1359.1 Ccn1 Creb3
Acap2 Wdr75 Orc3 Card6 Fbxo7 Sdhaf4 Tars3 Ccdc66 Brcc3 Epb41l4a Galk2 Klf4 Mettl3 Usp3 Tnip1 Emc6 Vbp1 Ddx10 Snx18 Mtmr6 Ciao1 Plekha3 Smpd4 Tcirg1 Gna11
Ift52 RT1-T24-4 Arrdc3 Luzp1 Tdp2 R3hdm1 Lrrc20 Cytl1 Ddx46 Gpat4 Snupn Sf1 Arhgap26 Emilin1 Acot9 Cpeb4 Hspa12b Smndc1 Lrrc49 Litaf Kbtbd4 Gss Il15 Clcn4 Rnaset2
Orc4 Cdipt Rpl7l1 Ehbp1 Gatad2b Wdr48 Agl Zc3h13 Eapp Cerk Dhx15 Mdp1 Zranb1 Lmbrd1 Lrch1 Ankrd46 Zfp292 Usp5 Epm2aip1 Hnrnpr Slc25a44 Rdh14 Mterf2 Rnf19a Rnf121
Mettl5 Gnpnat1 Arhgef3 Uri1 Fahd1 Snx2 Aktip Dnajc28 Prune2 Pdcd6 Rbm18 Dicer1 Rbm10 Adam33 Fmo3 Otud7b Spns1 Prmt5 Arhgap18 Zbtb16 Mtus2 Clip1 Polr1c Sfmbt1 Ccng2
Klhl23 Klhl7 Prpf40a Rpe Larp1 Spsb3 Ptprs Ip6k1 Fhip1b Eya3 Gpr107 Umps Tmem64 Prkcd Tmem208 Phactr1 C10h5orf15 Vps52 Rbm17 Ppm1f Stk11 Tubb6 Skic2 Atf7ip Mmd
Zdhhc20 St3gal4 Slc9a6 Kalrn B3gat3 Syt7 Dguok Fam216a Ero1a Vps16 Eif6 Fnip2 Chmp2b Ssbp4 Il18bp Rusc2 Cdc42ep1 Parp6 Rundc1 Tada1 Tmub2 Adamts19 Pbrm1 Wdr18 Tpd52l2
Slc4a1ap Kctd3 Mbip Eri3 Tbl1x Sec22a Map4k5 Ctc1 Med7 Zfp326 Dcaf1 Slc35f6 Txnrd1 Pigs Ctnnd1 Dda1 Prpf39 Iffo1 RT1-CE5 Chp1 Tmem18 Anxa4 Ppp4r2 Bms1 Cd2bp2
Clasp1 Epc2 Tbc1d22al Uhrf2 Eps8 Odf2 Rngtt Ide Trim7 Lmf2 Trip11 Ccdc167 Shoc2 Eef2k C1qtnf9 Fars2 Insig1 Tmem116 Acad11 Stxbp6 C5h1orf174 Ttl Rtn4ip1 Pik3r3 Jag2
Tmem132a Lat2 Cand1 Rab11fip2 Maged2 Ubp1 Rabl6 Gga1 Cdc42bpa Strn4 Rnf144a Faxdc2 Dcaf12 Jtb Orc2 Zfp710 Far1 Dhx8 Jmjd8 Hexim1 Casp3 Fgf12 Selplg Ltbr Nfia
Elp4-ps1 Slc15a4 Thap4 Ggnbp2 Phax Pla2g4b Ppil3 Ddx41 Mnat1 Lmf1 Chordc1 Wdr6 Vgll4 Tvp23b Podxl Ercc6l2 Emp1 Npr2 Gatad1 Itsn1 Dnajc9 Marchf8 Cflar Sirpa Tnip2
Gng10 Tm9sf4 Plxdc2 Erp44 Prmt3 Tada2b Mylk Fstl1 Camsap1 Ptdss2 Nudt5 Mcat Ube2k Samd4a Nip7 Lcp1 Rpp14 Pitpnm1 Enpp1 Rrp36 Mcfd2 Top3a Kmt2e Elf1 Brd8
Mtss1 Cep19 Phf2 Srp19 Hdhd5 Cfh Ddx27 Inpp5f Vti1a Adamts9 Pcolce2 Smim11 Pank3 Tmem68 Fem1b Asb18 Rad50 Msmo1 Mt1a Pofut2 Cbx7 Hycc1 Usp32 Prrc1 Tasp1
Os9 Pdzd11 Wdr12 Gimap4 Ckap4 Tsc2 Mpp7 Tmem209 Ifngr1 Acbd4 Lzic B3gnt2 Lztfl1 Niban1 Leng8 Tstd2 Plscr4 Plekhm2 Il2rg Stat5b Crebrf Maged1 Lrp10 Tmem63b Rnf207
Cdc42ep3 Nsmce4a Grk5 Mapk8ip3 Pggt1b Rrn3 Gimap5 Bptf Tgfb2 Atp2c1 Guf1 Rprd1a Srsf10 Tab2 Mecom Cped1 Amz2 Tnrc6b Tdrd3 Zbtb17 Nsd1 Stradb Slc38a10 Hacd1 Pdcd2
Ifi44 Pcbp3 Ttc38 Plekhh3 Scnm1 Pard3b Polr3d Foxk2 Myocd Tfcp2 St13 Bltp1 Vmp1 Smad2 Fam177a1 Trmt10c Gcsh Ipo13 Zc3h8 Cpeb2 Smim26 Lgals3 C13h1orf115 Zfp870 Dnmt3a
Ern1 Ccdc25 Rnh1 Htra2 Mul1 Cdkal1 Tmlhe Sbno1 Tob2 Ano6 Ddit4l Cmpk1 Acp2 Rere Dhrs3 Tmcc3 Eif2ak1 Pwp2 Fam107b Scap Klf2 Cr1l Gorasp1 Thap11 Slc25a42
Slc35c2 Carm1 Cdh11 F13a1 Tmem143 Unc93b1 Selenon Gart Coa4 Ldlrap1 Rcor1-2 Qrsl1 Pxylp1 Polr2j Acy1 Tmem160 Rras2 Bivm Nr2c2ap Ap1m1 Sav1 Ctsf Smim14 Tmem185b Ppcs
Lzts2 Rbm27 Alox5ap Herc3 Tprg1l Tex2 Tm4sf1 Plekhf1 Sclt1 Adam15 Pdzd2 Klhl20 Sh3glb2 Slc35b1 Rnf216 Dgcr8 Tmod4 Tppp3 Usp54 Fads1 Rps6kc1 Cops2 Emg1 Adss2 Cog1
Kyat3 Ufsp2 Cxhxorf38 Dennd5b Ankrd12 Ercc3 Actl6a Dhx9 Aven Rrp9 Cd82 Gpn3 Vps51 Col18a1 Mrps17 Ric8a Lars1 Uchl5 Uck2 Xcl1 Rpp30 Mob2 Gramd2b Psmb6l1 Kdelr2
Cdc37l1 Mtf2 Ppargc1a Tcf4 Zfp652 Pip4p2 Psmg2 Sec22b Sestd1 Pcif1 Tcea1 Garre1 Cp Sppl3 Rgmb Smarcc2 Nabp2 Agk Dctpp1 Pik3r2 Fkrp Gtf2h1 Aco1 Prkab2 Vezt
Gnptab Casq1 Hacl2 Bub3 Parl Thop1 Tacc2 Arhgap31 Atg10 Phf21a Fdx2 Cdc42ep2 Slx9 Cnih4 Qng1 Man2c1 Zfpm2 Srpra Tmem60 Aup1 Uba2 Tsn Snx4 Trappc6a Nmnat1
Hnrnpm Strip1 Hcls1 St3gal6 Ppm1l Eloa Ablim2 Stat2 Pltp Gpatch8 Dync1li1 Capg Prpf4b Nom1 Sel1l Tmtc1 Nat9 Ppp3cc Trir Glb1 Mfap3l Dsc2 Sft2d2 Nufip2 Tpm3
Xrn2 Eftud2 Dnajc30 Dolk Plxnd1 Ptgfrn Mterf1 Pcid2 F1LNG6_RAT Dnajb1 Prdm2 Pip4k2c Ccny Sec62 Drosha Zfyve21 Flnb Fxyd6 Tiprl Ggps1 Taf1d Rnpep Tp53bp1 D3ZC89_RAT Dpp7
Iqub Pex10 Klhl38 Nudt14 Plekho2 Mkks Icoslg Scara5 Adgrg1 Aars2 Gclm Tmem94 Polr3e Ubap1 Nfic Snurf-ps2 Limd1 Helz Ykt6 Rabep1 Ppfia1 Ltn1 Fbxo44 Tbc1d9b Washc5
Zc3h7a Cox19 Tmem185a Pgs1 Pcgf3 Osgepl1 Trib1 Tnik Carhsp1 Fbxw4 Necap1 Hes6 Abhd2 Nol10 Sik3 Sptssa Pcgf5 Twsg1 Ccdc9 Galnt2 Cdk2ap2 Golga1 Nfx1 Mpdu1 Stx18
Evi5 Foxo3 Klhdc10 Pes1 Bambi Taf13 Efnb2 Mark2 Tbc1d14 Fut8 Synj1 Scmh1 Dcph1 Gne Tpp2 Slc39a14 Tbx5 Csnk1e Setd5 Srsf11 Tspan18 Zbtb22 Dok4 Sec63 Cnot4
Marchf7 Lmo4 Hax1 Cep120 Atg3 Rps4x-ps13 Serpinb9 Prkra Hectd4 Yipf2 Coq10b Gucd1 Vash2 Adhfe1 Ptprd Dnaaf9 Gucy1b1 Glrx Akap13 Naxe Comt Cnep1r1 Ndfip2 Sash1 Casp12
Plcl2 Nkapd1 Septin11 Hccs Ccnt2 RT1-A2 Rras Eml4 Chmp4c Rnf5 Sppl2a Git2 Adgrl2 Gid4 Appl1 Ganc Gtf2h2 Sae1 Fnbp1l Gipc1 Abcb7 Fastkd3 Ppfibp2 Dnase2 Ccdc90b
Wdsub1 Srp54a Lrp4 Gmcl1 Slc6a6 Tnfaip1 Fam193b Ccz1 M0R9G9_RAT Hnrnpll Zfp827 Pold4 Stag1 Kdm8 Mmp15 Entpd4 Fam133b Lysmd2 Scyl2 Dpm2 Deptor Tm7sf3 Tfb2m Oard1 Uap1l1
Zfyve16 Mef2c Ccn2 Zfp330 Gpank1 Wrnip1 Ubxn2a Ccnc Pabpn1 Eva1b Mydgf Eif2a Commd6 Fto Washc2c Pigf Thumpd3 Tlk2 Afap1l1 Cirsr Cnst Yipf1 Slc49a4 Dido1 Mrs2
Med31 Plod1 Prex2 Nrep Cacybp Rbm34 Atg101 Tram1 Commd9 Gpx7 Angpt1 Pcyox1 Sgcd Tmem42 Cttnbp2nl Zfp384 Ruvbl2 Strap Pex14 Mmp14 Nabp1 M0R6W5_RAT C18h18orf32 Mtif2 Morc3
Sdf2 Chmp7 Slc25a46 Smarcad1 Bmp6 Yipf7 Metrn Ift20 Arl3 Cdk13 Nicn1 Trappc1 Cd38 Dclre1a Lsmem1 Zfr Snap47 Rbm7 Rpf2 Vps4a Bcas2 Marchf6 Chpf Rnf144b Csnk1g2
Egln2 Jmjd1c Mccc1 Ercc1 Azi2 Mbd2 Dmap1 Cspg4 Prdm4 Cpne3 Dctn1 Eif3i Pias2 Srsf4 Atpaf2 Il10rb Aldh16a1 Nubp2 Agpat3 Upf2 Daam1 Psmd8 Manbal Snx29 Trappc8
Mrto4 Mapk9 Wasf2 Tollip Smarcd2 Serp1 Mplkip Sec24d Ints8 Trim8 Rela Abca2 Mkrn1 Marcks Srrt Parp10 Dusp7 Bfar Arhgap1 Azin1 Dnajc3 Tor2a Fkbp14 Bbs4 Camk2g
Pcbd2 Bicc1 Dnajc5 Stmn1 Myo18a Scaf8 Larp7 Fam193a Rbmx Arhgdib Phka1 Usp2 Nacc2 Hibch Skic3 Sh3pxd2a Dnajc10 Asb3 Trim24 Pex16 Brap Cul4b Prdx4 Tnrc6c Letmd1
Mxi1 Smarca5 L3mbtl2 Tbc1d2b Pkd2 Bcar1 Rapgef5 Riox2 Mybbp1a Stk4 Numa1 Cnot9 Xpc Pspc1 Nup50 Zc3hav1 Nelfcd Tppp Polg Lpin2 Slc26a10 Rnf146 Cdc26 Znfx1 Ahcyl1
Tnpo3 Ifngr2 Notch1 Cog3 Pim3 Mdn1 Syncrip Vps72 Zmym4 Xpo6 Hnrnpul2 Utp18 Setd3 Faf2 Drap1 Tubgcp2 Cdk6 Col5a3 Rb1 Smc6 C16h10orf71 Tanc1 Cdk11b Nr2f6 B3galnt2
Lysmd1 Mfsd1 Brd1 Ric1 Asmtl Galnt11 C2cd2 Tnfsf10 Nup43 Setd6 Cacna2d1 Bmp1 Erbin Smc4 Rnf214 Tapt1 Vmac Afg2a Kras Ppp6r1 Zfp267 Klhdc2 Mex3c Ap3b1 Nop56
Trpc4ap Vsir Nars1 Tomm34 Luc7l3 Pmm2 Nfe2l2 Ncbp3 Hspa4l Brix1 Mreg Rab30 Trim28 Exoc4 Herpud2 Ibtk Arglu1 Plxna1 A0A096MK99_RAT Ift43 Ube2ql1 G3bp2 Osgep Ndufaf5 Nagk
Heph Abcb8 Aqr Arf2 Nod1 Ckap5 Zfand1 Aip Akirin1 Fbxw11 Lmtk2 Fuca2 Tgds Cert1 Lancl2 Sap30 Adcy9 Dstyk Mrpl19 Hscb Eif2ak3 Prorsd1 Coro1b Mrps22 Mrps15
Rrbp1 Cnppd1 Gpihbp1 Atraid Commd4 Zfp110 Fkbp10 Def8 B4galt7 Asb14 Ankrd50 Ptpmt1 Tmem115 Prmt9 Ttc19 Abhd17b G6pc3 Commd10 Ppp2cb Cnn2 Zfand2b Ablim3 Setdb1 Ctbs Gtf2h5
Ddx50 Sri Tnfrsf12a Rnf115 Smarca2 Slc38a3 Nrros Rwdd1 H2ax Psmc3ip Uqcc6 Gfpt1 Dpm1 Mcrip1 Ano10 Uqcc3 Hyal2 Twf1 Zfp771 Gpnmb Tmem223 Steap3 Exd2 Senp3 Chd1
Abcb10 Atpaf1 rCG_63270 Cdc73 Nelfb Bace2 Nkain1 Sike1 Dars2 Gna13 Tysnd1 Asb9 Snw1 Taf12 Ptprg Med30 Zfp266 Tubgcp5 Ddit3 N4bp2l2 Nudt21 Tatdn2 Ubxn4 Trappc10 Plat
Ifi30 Adgrl4 Relb Fndc3b Synj2 Fam110b Pycard Spg11 Ezh1 Rpl31l4 Myo9b Gata6 Apbb2 Kifbp Rnf122 Necap2 Pbx1 Bpgm Timm8a1 Col5a1 Smurf2 Nhlrc2 Rtn3 Sap30l Fam149b1
Ift81 Thoc3 Hspa14 Spg7 Zzz3 Elk4 Mtx1 Chmp1a Atl2 Sms Rfx5 Psmb8 Dhx40 Fer Tns3 Suco Fhip2a Sufu Vps36 Ctnnal1 Polr1h Vamp3 Nans Lonrf2 Jcad
Fads6 Crlf3 Agap1 Nras Ap4b1 Eif4enif1 Il4r Rps6ka5 Osbpl11 Pdk4 Mettl14 Tent2 Mre11 Pgp Mycbpap Ap1b1 Itprid2 Abhd11 Tmem41b Zfp180 Numb Kpna6 Coq5 Dpagt1 Zfp263
Fnip1 Tmem184c Ankmy2 Ccdc32 Sptlc2 Fnbp4 Dtymk Cap1 Arhgef1 Smap1 Xrcc1 Cln8 Arhgef2 Fcer1g Dync1h1 Psen2 Emp3 Glipr2 Zfp68 Jmjd7 Miga2 Fbxo28 Angptl1 Sugt1 Snapc5
Mtmr12 Nkiras1 Atp6v1h Slc39a13 Perp Cep85 Nid2 Zcchc24 Commd7 Ube2o Chek1 Rasl12 Septin8 Dcaf5 Antkmt Otud6b Hdac1 Tada3 Fgfr1 Stt3b Orai1 Fkbp7 Rnf34 Plpp7 Smco4
Polr1a Dysf Mcts1 Nherf1 Tmem41a Ptn Ttc5 Iws1 Znhit3 Ttc7b Baz1b Osbpl9 Gprin3 Scoc Top1 Tm6sf1 Parp3 Dpm3 Usp8 Pcolce 6430548M08Rikl Ptgis Rnf31 Btbd10 Macroh2a1
Zmat2 Nomo1 Cmc1 Tbrg1 C1qtnf7 Plin4 Ganab Cstf2t Icmt Aldh7a1 Myo19 Rrm1 Dnajb11 Rcor3 Asb8 Txndc15 Ptpra Zyx Lin37 Dennd2c Sec24b Ctps2 Esam Tnfsf12 Tatdn1
Uros Arl6ip1 Atic Trim5 Ankrd13c Hnrnph2 Rcsd1 Klc2 Vps11 Ep400 Sun2 Specc1l Get4 Paqr7 Spin1 Tmed4 Stim2 Vps26c Ppme1 Zfp105 Mxra7 Pon2 Kank3 Copg1 Ddx52
Rbm5 Zdhhc2 Irf1 Adi1 Sorbs3 Ppp6r2 Ttc1 Mtpap Slc66a3 Id4 Tcf25 Klhl13 Trappc2 Slco3a1 Ddx24 Lyrm4 Hpf1 Gtf2i Akr1c19 Rnf4 Cuedc1 Serpine1 Ube2j1 Hnrnpa0 Riok2
Clns1a Tie1 Ifitm1 Sde2 Nsmaf Gmppa Ccdc50 Mus81 Cyfip1 Phaf1 Wipf1 Nfkb2 Eral1 Ralbp1 Edem3 Srbd1 Hist2h4a Pik3cd Vnn1 Fech Dync1li2 Itga9 Tcf15 Capza1 Ddx21
Sirt6 Dcps Dars1 Fbxl4 Akap12 Emc1 Hacd3 Adgre5 Fbxo31 Mrm3 Lsm12 Smu1 Mat2b Scfd1 Dynlt1 Lsm1 Mgmt Rbsn Snap29 Slc25a33 Fzd1 Erlin2 Mapre1 Pet100 Fam117b
Cyyr1 Sat2 Yipf6 Hmgn3 Impact Fam13a Pfkp Actn4 Trim34 Ddc Cd200 Cul3 Scrib C15h14orf119 Capn7 Rpusd4 Actr3b Sh3bp4 Rsrc2 Eif4e3 Fxr2 Aarsd1 Gskip Agpat2 Gpat3
Agps Cpsf6 Myg1 Pdf Thtpa Btnl9 Btg1 Letm1 Maea Parva Ncoa2 Arl6ip4 C10h17orf75 Lactb Matn2 Epc1 Mms19 Ext2 Gak Cryl1 Rin2 Efhd2 Syde2 Dcaf13 Zhx3
Ankfy1 Hdac3 Mapk1ip1 Dnajc25 Trappc4 Mob4 Chst15 Ankrd28 Prpf38a Paxbp1 Ttc32 Smim8 Mark3 Dnajc4 Mib1 Swsap1 Fbxw8 Paics Cabcoco1 Foxp1 Tars1 Zc3h18 Cdk19 Pgrmc2 Zfp148
Arfip2 Ess2 LOC100911110 Krr1 Rit1 Acsl5 Angel2 Sipa1l2 Cand2 Polr3h Psmg1 Sec23b Ppp2r2a Sp1 Cdkn1b Stag2 RT1-T24-3 Setdb2 Irf2bp1 Wdr7 Cdyl Rcn2 Kxd1 Dedd Crcp
Gtpbp8 Rex1bd Magi3 Trim11 Pithd1 Timp1 Rgs10 Stk40 Tomm70 Psmd5 Smurf1 Myh7b Rapgef2 Svip Oxsr1 Colgalt2 Adpgk Dym Cpsf1 Ip6k2 Tspan2 Eif1a Dnttip2 Parp8 Ppp1r15a
Lrrc1 Nr1h3 Ubn2 Mtm1 Mcoln1 Gnb5 Akap8l Tinf2 Ddhd2 Stk24 Kiaa0319l Cdk4 Pmp22 Mycbp2 Sirt3 Sugp2 C13h1orf21 Tsr1 Fundc2 Insr Dnajc21 Bex1 Xrcc4 Rhoj Bop1
Spry1 Cdc42se2 Rnft1 Nob1 Ncstn Gbp5 Zhx1 Appl2 Tmem214 Rtca Ubr4 Rbms3 Rasa3 Il2rb Pigk Fubp3 Ndufaf7 Psmb10 Farsa Nub1 Ubl3 Otub1 Myo10 Rtn2 Rangap1
Emsy F1M265_RAT Fam168a Mrpl22 Taf7 Pum2 Ciapin1 C7h8orf33 Mto1 Sec13 Ubqln1 Cebpz Creld2 Cks1b Nrbp1 Lemd3 Poll Pabir1 Ube2q1 Thoc5 Wfdc21 Rbm6 Arfgap1 Abhd18 Cog2
Papss2 B4galt3 Alkbh1 Elk1 Pbdc1 Cnot2 Slc9a8 Tmem135 Lpcat3 Bacc1 Prkag2 Bad Rgs4 Cd2ap Psmd12 Mtmr4 Smarce1 Casc3 Add1 Pnisr Pank4 Ints12 Nkg7 Bche Wee1
Acad9 Tkt Pcdh12 Zc3h14 Prkaa1 Tmem161b Itgav Kdm4a Rilpl2 Tusc2 Dctn3 Anp32e Chtf8 Prcp Rbm14 Ccdc12 RT1-CE7 Tob1 RGD1311745 Tmem50a Emc8 Ddi2 Mcm7 Rab8a Mtres1
Ulk1 Gatad2a Pcdh19 Pxk Relch Baiap2 Ext1 Dvl1 Cox10 Bace1 Zfp691 Bod1l1 Psmd11 Pdgfra Sf3b3 Atp6v0e2 Arhgap29 Stom Rufy1 Tpp1 Sfxn3 Ifnar1 Creld1 Trim25 Ppp4r3b
Med17 Fsaf1 Ftsj3 Sft2d1 Tor1b Lgr6 Mtrex Cebpzos Dbndd2 Zfp958 H6pd Adipor2 Ppil2 Rap1gds1 Tmed3 Tlnrd1 Hist1h2bc Etv1 Myo1b Golm1 Thap3 Ccs Phf20l1 Trub2 Fastkd2
Srgap2 Hk2 Nufip1 Chic2 Psmf1 Apip Dlc1 Adprm Kdm4c Rnf20 Nlk Samd8 Abcf2 Calhm5 Srcap Enpp3 Ets2 Smad6 Mageh1 Plxnb2 Prkacb Sipa1 Ttc9c Acer3 Cyth3
Arl4a Cadm3 Phospho2 Utp15 Tceal1 Pin4 Rft1 Cant1 Ncdn Atp11a Lpgat1 Igfbp4 Gimap8 Atxn2l Tmcc2 Cpsf2 Naxd Mzt1 Per3 Cebpg Ranbp10 Msln Rnf149 Eps15l1 Cyb5r4
Haus8l2 Kctd20 Tti2 Rgs2 Golga4 Snx33 Ccdc93 Zdhhc6 Hamp Cyb5r1 Sik1 Sbds Tacc1 Cdkn1a Zfx Lars2 Serhl2 Dtna Stx8 Hsph1 Rexo4 Dmwd Pald1 Kctd10 Ift38
Rbbp5 Usp45 Rab5c Cxcl12 Nol3 Myh10 Coa7 Naa15 Rpl6-ps1 Ctdspl2 Timm9 Cwf19l1 Nubp1 Slfn9 Mettl23 Slc16a6 Plekhj1 Stard13 Sphk2 Adprh Heyl Uggt1 Steep1 Micu2 Hdac5
Pdcd10 Edc4 Tmem123 Snx9 Cdk9 Enpp5 Fbxw17 Fyn Pgm2 Ubl7 Rabl3 Ppp2r5e Dmtf1 Hexb Gba1 Esf1 Large1 Gypc Plekhg5 Fam8a1 Dnajc11 Lsm14a Hddc3 Cxxc5 Map3k4
Lrif1 P3h3 Supt7l Mfap3 Medag Sun1 Arhgef11 Folr2 Pkn1 Snx8 Sync Rpain Wdr59 Upp1 Dusp5 Polr1b Cyth4 Bmi1 Slc39a7 Ell2 Emc3 Rrs1 Vsig10 Man2b1 Napg
Erp29 Gucy1a1 Pdcl3 Hpcal1 Slc43a2 Ptbp2 Kat6b Pwwp2a Epb41l2 Anapc2 Ift140 Flywch1 Miso1 Acin1 Tent4b Myadml2 Babam2 Rpf1 Prrc2a Col14a1 Ccdc85a Cox18 Dnajc18 Nfkbia Blvrb
Zmym5 Ctla2a Rpl8-ps7 Ccnq Socs5 Rars1 Ormdl2 Tmem39a Unc13b Pogk Mtmr9 Armcx3 Gab2 Lsm7 Wdr45 Tmem86a Apol11a Prrc2b Pbx2 F1M5V3_RAT Gng12 Anapc7 Ccdc43 Agfg2 Zmym2
Gatb Pex1 Mrps18a Nifk Csk Esyt2 Nav1 Eif1ad Fgf13 Eif2b5 Cxcl11 Cybb Lsm3 Sh3d19 Ank2 Atp6v1c1 Vasp Wdr3 Klhl30 Rilp Abra Msl1 Rmnd1 Fkbp15 Atp1b3
Dtx3 Ntpcr Snd1 Ncoa5 Map1a Mfap5 C12h12orf43 Anapc1 Dync1i2 Lamtor3 Zup1 Trim21 Rab34 Elp2 Tmem127 Csrp2 Fam185a Stx2 Crls1 Naa60 Mapk1ip1l Sphkap Smyd5 Zcrb1 Micall1
Patz1 Acyp2 Uvrag Dph3 Kifc3 Senp6 Mtmr1 Brd10 Nxpe1 Glb1l Arhgef37 Ccl2 Prob1 Tspan6 Pitpnb Rint1 Ulk2 Neo1 Xab2 Snrpc Txndc16 Hsd17b11 Pop7 Kbtbd2 Shisa5
Smim5 Dapk1 Vta1 Ncoa6 Ptk2 Smarcd3 Mtrr Mettl17 Xpnpep1 Rasip1 Dsg2 Rpa3 Fgd5 Wwp2 Tbc1d10a Ccnh S1pr2 Siah1 Arl13b Apool Mvp D3ZQ01_RAT Rpusd3 Lgalsl Pigu
Ddx42 Usp38 Arhgap5 Snx14 Rlf Cd320 Lrp11 Atg2b Zfp46 Ints11 Smim19 Rnaseh2b Ppp2r5b Sgpl1 Sdc3 Pigy Map4k4 Ltv1 Mrc1 Stxbp5 Klhl8 Hemk2 Ppara Malsu1 Timmdc1
Dchs1 Per1 Arhgap12 Mrpl21 Myof Slc25a19 Yae1 Dram2 Tmem230 Nme1 Hs6st1 Vwa1 Rb1cc1 F3 Mn1 Rprd1b Mlx Nedd9 Chd6 Med10 Tmem175 M0R701_RAT Jpt2 Avpi1 Golgb1
Rxra Pdpk1 Scd2 Fzd6 Ptcd2 Ncs1 Ing5 Skap2 Ngdn Ate1 Dcun1d1 Dennd10 Ldb1 Gmpr2 Ptpn1 Mtg1 Snx19 Uso1 Ethe1 Mettl16 Tinagl1 Eln Asb10 Arl16 Fam120a
Chd9 Mnda Ugdh Ascc2 Rnf2 Etv3 Sars1 Sertad1 Krit1 Lrrfip1 Tmem186 Osbpl5 Smc5 Bola1 Man2a2 Nolc1 Lipa Cdc123 Lpar1 Hes1 Slc39a9 Cfap298 Gpaa1 Plgrkt Otulin
Sgpp1 Eeig2 Pyroxd2 Zmynd11 Nup188 Luc7l1 Lrrc59 Gbp2 Vwa7 Foxo4 Rbpj Dnajb6 Snx25 Kdm4b Tor1aip1 Prkcsh Fastkd1 Rrp1 Nudt13 Chd8 Trim23 Nmnat3 Nfrkb Glce Khdrbs1
Pfdn4 Sbf2 Shmt2 Caskin2 Irf3 Ppm1g Zwint Get1 Psmg3 Dyrk1a Arhgef25 Tmco1 Ntmt1 Tmem167b Gphra Ark2n Khdc4 Plac8 Ifi47 Ppil1 Tgfb3 Trim50 Mppe1 Alg14 Kank1
Ppp4c Zmynd8 Abtb1 Vps41 Nudt12 Pi16 Sec31a Fbn1 Dhx32 Rabgap1 Ccnl1 Plekhb1 Smtn Abi3bp Siral1 Rmdn3 Cyba Gpx8 Prxl2b Ankib1 Fgl2 Stambp Med1 Pdlim7 Gtf2h3
Heg1 Smc3 Gngt2 Slc2a1 Drc3 Arhgap44 Exoc5 Acot7 Snrpd1 Sos1 Ppp1r37 Glrx2 Tmem47 Swap70 Tubg1 Arhgap17 Cd47 Atp6v0a1 Meaf6 Rcc2 Mlec Dbnl As3mt Eif2b1 Lyar
Cstpp1 Mesd Blcap Cald1 Pdia4 Cdc27 Phtf1 Zmym3 Phf5a Rapgef1 Galm Plin5 Mrps26 Msl3 Etl4 S100a4 Plekha2 Abi1 Polr2c Phkg2 Vps37b Kdm2a Echdc1 Ccdc51 Znrf2
Wwc3 Arid1a Fem1c Lrrc8a Tspan31 Zfp142 Tubgcp4 Sarnp Frmd4b Eif4g3 Ednra Snapc1 Phf3 Med29 Nav2 Wwtr1 Mrpl46 Mier1 Mynn Rab3gap1 Gprasp1 St6galnac6 Smchd1 Polr2b Zfp451
Tnrc6a Clip4 Rflnb Yipf5 Helz2 Ggct Chrac1 Rac2 Tcf21 Herc2 Zbtb43 Dhrs7 Lyrm1 Polr3f Serf1 Rev1 Nek6 Rraga Cmtm6 Prickle1 Cnih1 Prkca Wdr26 Pcbp4 Cnnm3
Erc1 Hectd3 Eif4g1 Rala Mospd2 Tcea3 Ptges3l Adam19 Arl5a Cux1 Mrpl43 Scaf11 Ppp6r3 Lrrc57 Akap11 Cbx1 Rps6ka4 Ccdc86 Rpap2 Irf8 Mrps33 Srrm1 Zfyve9 Ublcp1 Fam32a
Tbc1d15 Nt5e Usf1 Tmpo Mettl9 Plce1 Gimap6 Fibp Colec12 Atl3 Plp2 Desi2 Pim1 Dusp16 Rbm42 Nacc1 Igip Lrp5 Mbtps1 Atp8b2 Ifnar2 Me1 Trappc5 Cutc Bod1
Dhx30 Nrp2 Ptpn13 Inip Arap1 C6h14orf180 Fbxl22 Srp9 Tbc1d1 Clint1 G4 Zbtb46 Abhd12 Stim1 Osbp Gbf1 Pik3ap1 Plxnb1 Ripk2 Sco1 Ino80 Slc25a28 Eepd1 Htatsf1 Inpp1
Pop4 Akap9 Lta4h Spata6l Gfod1 Vma22 Zbtb8os Mcmbp Fam174c Cers4 Dnajc13 Extl3 Bcl7b Micu1 Brd3 Efl1 Mylip Zfp532 Elovl5 Bnip3l Ints3 Kmt5a Wdr13 Tmem69 Sil1
Zmym1 Creb3l2 Gltp Arl15 Stard4 Dpf2 Stk3 Mtmr3 Snx5 C2h5orf22 Dnajc19 Tra2b Snap23 Bin1 Gga2 Phtf2 Spcs2 Xpot Sfr1 Ttc33 Capn1 Snrpd2 Flt1 Nup58 Plpp1
Sec11a Btbd6 Ttc23 Tmem164 Rad17 Zfp717 Plpbp Gzf1 Angptl2 Bcl10 Slc12a6 Acly Mrpl52 Ddx47 Dgat2 Tbc1d10c Mapk6 Ints6 Mrpl32 Igsf1 Urm1 Tbccd1 RT1-CE10 Srf Hnrnpdl
Carns1 Sp110 Slirp Tmem65 Reck Cog8 Cog4 Ostc Mysm1 Vps37a Tbp Pef1 Sf3a3 Slc71a2 Ubqln4 Mcf2l Zcchc7 Med8 Magoh Cd300lg Dnm2 Wdr70 Srpk1 Trabd Frs2
Arpc3 Rgl1 Pcnp Uspl1 C1h11orf98 Tmt1a Col5a2 Tcf20 P4ha1 Oma1 Elk3 Cnot12 Hmgb2 Plcd1 Irf2bp2 Gnl3 Ece1 Lrrc8b Alg11 Slc22a23 Trim47 Styxl2 Pdgfrb Rbfox1 Irs1
Fads2 Nln Aatf Card10 Rabgap1l Dimt1 Tmem70 Appbp2 Pxdc1 Rnf6 Limch1 C1h9orf85 Mtfmt C9orf72 Mllt1 Rab13 Znf768 Srebf2 Ninj1 Ap1s2 Clic1 Gemin8 Hddc2 Samd12 Rbms1
Gars1 Cept1 Arsk Dnttip1 Adh4 Pqbp1 Rnf170 Gcgr Ifit3 Zeb2 Zcchc4 Svbp Ggact Dusp3 Pdcd4 Isy1 Bap1 Clptm1 Rnf25 Erg Apmap Dus3l Immp1l Tmem161a Nsmce1
Yipf3 Tbc1d20 Atxn7l3 Adamtsl5 Otud5 Prmt1 Lsm4 Ube2j2 Zfp672 Tfe3 Surf6 Gtf3c1 Kat6a Pi4kb Trabd2b Cxxc1 Myorg Tmem43 Pnp Fig4 Tec Nbn Arhgap35 Dexi Pacs1
Rpia Csnk1d Mlh3 Ptpn12 Camk2n1 Ermard Jun Rhbdd2 Tmem248 Abhd5 Pot1 Pid1 Stn1 D3Z8R3_RAT Lztr1 Rbbp9 Usp16 Fbln5 Rbp7 Blmh Sharpin Ppp1r14a Tfeb Ncoa3 Tmem179b
Dennd6a Mrps27 Med13l Hyal1 Tomm40 Sbf1 Dyrk2 C2h1orf52 Ddx18 Adprs Fbxo30 Gpatch2l Znhit6 Fbxo38 Gcc2 Sfswap Snx13 Gdap2 Unc5b Itpr1 Aoc3 Atp6ap2 Itpa Sntb1 Map4k3
Psme3 Cep63 Rtel1 Rnf40 Poglut2 Msl2 Pomk Shroom4 Dynlt3 Rnf185 Parp2 Pop5 Tyms Gpc4 Scx Nucb2 Ing4 Gtpbp10 Pacc1 Sctr Zscan21 Med20 Zfp639 Zdhhc3 Lrrc3b
Wdr24 Prpf4 Ggcx Frg1 Gstm4 Pde7b Btg2 Pds5b Rnf13 D4A7B1_RAT Hars1 Ccn3 Inka2 Selenok Tyrobp Ranbp9 Gask1b Polr2d Arf6 Eif4a3 Man1b1 Cry2 Armc10 Kiaa0930 Rcn3
Gle1 Maip1 Cnot7 Cdc25a U2surp Gipc2 Copg2 Acyp1 Mterf4 Fam78a Fggy Rgp1 Fbxw2 Usp15 Exosc5 Lrrc41 Yaf2 Rnf139 Ndufs5-ps2 Tiparp Birc2 Pus1 Rpl10l Cpq Cnp
Foxn2 Hace1 Plbd2 Akt1s1 Yy1 Slc7a6os Tmem259 Zdhhc16 Ptprm Kcnb1 Adamts7 C10h17orf58 Zdhhc17 Acp6 Ppp1r15b Ubd Golim4 Myo18b Rab43 Fbxl5 Mrpl2 Topors Nfyb Ppic Mrpl49
RT1-Db1 Hivep2 Tfg Npepps Mtrf1 Anapc4 Borcs7 Mtpn Ncln Gkap1 Cdk14 Clk4 Sdc4 Abraxas2 Tgfbi Hip1 Osgin2 Sypl1 Sema3b Khnyn Cfdp1 Shc1 Czib Hcn4 Dgkd
Mypn Lyrm9 Phactr2 Chuk Klhl12 Meis2 Gopc Trmt1l Kansl3 Zswim7 Gatc Dtnbp1 Mapk8 Arel1 Ubap2l Cnpy2 Prr13 Ciz1 Dpcd Samtor Psen1 Crbn Papola Fcgrt Tor3a
Rfk Htra1 Polr2a Tomm40l Mrpl51 Matr3 Rreb1 Resf1 Babam1 Trex1 Ube2l3 Ergic1 Tbcd Stx5 Vapb Rab9a Hapstr1 Tmem87b Timp4 Dnajc2 Sp140 C17h7orf25 Ankrd10 Prkar2a Tbce
Rragd Xylt2 Rnf141 Zbtb47 Cep57 Cep15 Ufsp1 Lrig1 Fam53a Erap1 Lap3 Fkbp9 Snx17 Scaper St6galnac4 Trappc13 Aimp2 Atg4b Dock7 Tapbpl Enc1 Virma Dohh Loxl2 Thoc1
Styx Lyrm2 Xrcc5 Ube4a Tial1 Bola2 Kpnb1 Ubtd1 Klf3 Pdcd7 Pip4k2b Ddr2 Glod4 Plcd3 Btf3l4 Man1a2 Zc3hc1 F11r Gnaq Rbm26 Gstz1 Eef1e1 Dennd2b Bcl2l13 Pura
P4htm Cdk7 C1h19orf12 Ehmt2 Mroh1 Tnnt3 Shisa4 Dzip1l Ahcy Heatr3 Vamp4 Gamt Ptprcap Fchsd2 Nmd3 Zfp955a Slc41a1 Ankzf1 Adsl Scamp2 Mavs Plaat1 St3gal2 Btg3 Scrn2
Tfdp1 C11h22orf39 Golga2 Cdk10 Ramac Ola1 Mknk1 Idh1 Cox15 Pcare Zdhhc7 Opa3 Pyroxd1 Thnsl2 Fam76a Pkdcc Tmcc1 Abhd14b Copa Rec114 Adamts1 Tpd52 Elof1 Setx Snx24
F1M7L9_RAT Uckl1 Echdc2 Fdft1 Hipk2 Atg13 Lamtor5 Ndst1 Pik3c3 Mrps5 Sh3gl1 Sec16a Ltbp3 Rnf167 Irak3 Gtpbp4 Akr1e2 Chd2 Chtop Ppp2r3c Smad3 Dap3 Ssna1 M0RAR2_RAT Cep83
Pde4b Prelp Trio Rnf103 Ino80c Ppih Chchd7 Setd7 Sympk Lin52 Taf11 Rab29 Atg9a Sqor Dap Emc7 Igtp Srsf7 Syap1 Prune1 Klhl21 Rnf168 Tslig2 Nktr Fasn
Tmem128 Mon2 Slc20a1 Lpar6 Blzf1 Washc4 Dek Dnajc1 Fundc1 Dhx29 Fam220a Mrpl9 Emp2 Mief1 Plod3 Crim1 Srebf1 Atp9b Uap1 Rnf19b Aptx N4bp1 Sumo3 Sat1 Mxra8
Ccdc88a Mfsd11 Arfgef2 Fryl Kin Hat1 Cxcl9 Spats2l Dalrd3 Xpo5 Etf1 Vrk3 Ankrd17 Rassf1 Elavl1 Tefm Xpo1 Tent5c Ntn1 Prkci Tspan14 Trmu Rhobtb3 Anxa7 Oxld1
Ftsj1 Dusp10 Ushbp1 Sgsm2 Hp1bp3 Ssr1 Wdr43 Sf3b6 Jdp2 Ccdc117 Ist1 Dhx36 Trnt1 Myef2 Ddx1 Tek Ngrn Poglut3 Tmem131l Rbm3 Tut1 Wsb1 Snx1 Xpnpep3 Rfng
Ilf2 Unc50 Grb10 Nsmce2 Ankrd13a Pno1 Thoc2 Rnf145 Phc2 Dcaf6 Cop1 Focad Elp1 Smim10l1 Ripor1 Cd302 Ppm1j Sart1 Sema3c Kat8 Limd2 Cdnf Sidt2 Gba2 Cmklr1
Gpc6 Exosc1 Fam171a1 Nkiras2 Mif4gd Fcna Rtf2 Nrbp2 Prss23 Sfxn4 Zfp638 Secisbp2 Rftn1 Loxl1 Phrf1 Map3k12 Anks1a Zmpste24 Ap1s1 Mmgt1 Maff Pex11b Suds3 Phkb Becn1
Ntn4 Slc30a5 C18h5orf63 Filip1l Efhd1 Slc35a4 Slc12a4 Ranbp1 Hdgfl2 Rfxank Syvn1 Mcu Zdhhc5 Phyhd1 Ids Tfdp2 Abcc5 Mbd1 Banp Lman2l Ercc5 Pdha1l1 Tax1bp3 Elmo2 Arfgef1
D3ZLG3_RAT Prodh1 Akt3 Arhgap10 Tmem179 Dhrsx Kmt5b Tbcc Klhl9 Rab21 Exosc4 Tbc1d17 Tspan7 Prpsap2 Adissp Itm2a R3hcc1 Pgrmc1 Filip1 Rmi1 Pcdhgc3 Sec61b Ccdc91 Thnsl1 Marveld1
Hars2 Utrn Trappc3 Dtd1 Gimap9 Elac2 Jade1 Txndc9 Lrrc42 Cyp51 Cab39l Srek1ip1 Tulp3 Usp48 Srsf6 Fktn Bcs1l Smad7 Ccser2 Bbs2 Zdhhc13 Pigq Mtif3 Serpinf1 Metap1
Dctn5 Cdc42ep4 Tubgcp3 Gon4l Fat1 Synm Trappc12 Obsl1 Gas1 Irx3 U2af2 Abcf3 Csgalnact2 Sec23a C1d Vps54 Mis12 Med28 Pde4d Cse1l Nus1 Trim16 Ctnnbl1 Wdr33 Rnmt
Etnk1 C1qtnf2 Tank Akr7a2 Ergic3 St7l Smg5 Yipf4 Carnmt1 Emc4 Clock Lancl1 Uimc1 Dok2 Sephs1 Npr3 Rem1 Txndc12 Cers2 Pnrc1 Oser1 Gnl2 Pias1 Cdh13 Kifap3
